Gene list: H3K4me1_erythroblast_mm9_2 (part 2 of 3)
Species: Mus musculus (genes given as human orthologs)
Database: Harmonizome dataset ENCODE Histone Modification Site Profiles
Set type: histone modification site profile
Association: gene-histone modification site profile associations by modification of histone near gene in cell line
Measurement: histone DNA-binding by ChIP-seq

Genes, continued:
GPC5, GPCPD1, GPD1, GPD1L, GPD2, GPHA2, GPHN, GPKOW, GPN1, GPN2, GPN3, GPR108, GPR135, GPR137B, GPR137C, GPR150, GPR153, GPR155, GPR157, GPR160, GPR162, GPR176, GPR179, GPR180, GPR183,
GPR21, GPR25, GPR3, GPR4, GPR6, GPR62, GPR75, GPRASP1, GPRASP3, GPRC5A, GPRC5B, GPRC5C, GPRIN2, GPSM1, GPT2, GPX3, GPX7, GRAMD1B, GRAP2, GRB10, GRB14, GRHL1, GRHPR, GRIFIN, GRIK4,
GRIN1, GRIN2D, GRIN3B, GRIPAP1, GRK4, GRK5, GRK6, GRM8, GRPEL1, GRPEL2, GRSF1, GSAP, GSDMA, GSDMD, GSG1, GSK3B, GSN, GSTK1, GSTM1, GSTM2, GSTM4, GSTM5, GSTO1, GSTO2, GSTT1,
GSTT2, GSTZ1, GTF2A1, GTF2E1, GTF2E2, GTF2F1, GTF2F2, GTF2H1, GTF2H2, GTF2H4, GTF2H5, GTF2IRD1, GTF3A, GTF3C1, GTF3C2, GTF3C3, GTF3C4, GTF3C5, GTF3C6, GTPBP10, GTPBP4, GTPBP8, GTSE1, GUCA2A, GUCY1A1,
GUCY1A2, GUCY2EP, GUCY2GP, GUF1, GXYLT1, GYG1, H1-0, H1-10, H1-3, H1-8, H19, H2AC12, H2AC13, H2AJ, H2AZ1, H2AZ2, H2BC12, H2BC13, H2BC21, H2BC27P, H2BC9, H3-5, H3C10, H3C11, H4C11,
H4C12, H4C2, H4C3, H6PD, HABP4, HACD1, HACD2, HACD4, HACE1, HACL1, HACL2, HADH, HADHA, HADHB, HAMP, HAO2, HAP1, HARBI1, HAS2, HAS3, HAT1, HAUS1, HAUS2, HAUS3, HAUS4,
HAUS5, HAUS6, HAUS7, HAUS8, HAVCR2, HAX1, HBEGF, HBP1, HBS1L, HCAR1, HCCS, HCFC2, HCK, HCLS1, HCN3, HCST, HDAC2, HDAC4, HDAC6, HDAC7, HDAC8, HDC, HDDC2, HDHD2, HDLBP,
HEATR1, HEATR3, HEATR5A, HEATR5B, HEATR6, HECA, HECTD2, HECTD3, HECW1, HEG1, HELB, HELLS, HELQ, HELZ, HEMK1, HEMK2, HERC3, HERC4, HERC6, HES1, HES2, HES5, HES6, HESX1, HEXA,
HEXB, HEXD, HEY1, HEY2, HEYL, HFE, HFM1, HGH1, HGSNAT, HHAT, HHEX, HIBADH, HIC1, HID1, HIGD1A, HIKESHI, HILPDA, HINT1, HINT2, HINT3, HIP1, HIPK3, HIRA, HIRIP3, HIVEP1,
HIVEP2, HIVEP3, HK2, HLA-A, HLA-DMA, HLA-DOA, HLA-E, HLA-G, HLF, HLTF, HLX, HMBOX1, HMBS, HMCES, HMG20A, HMGA2, HMGB1, HMGCL, HMGCLL1, HMGCS2, HMGN1, HMGN2, HMGN5, HMGXB3, HMOX2,
HMX2, HNMT, HNRNPA3, HNRNPC, HNRNPH1, HNRNPH2, HNRNPH3, HNRNPLL, HNRNPR, HNRNPUL1, HOGA1, HOMER2, HOMEZ, HOOK1, HOOK3, HORMAD1, HORMAD2, HOXA4, HP1BP3, HPCAL1, HPCAL4, HPRT1, HPS1, HPS3, HPS4,
HPS5, HPS6, HPSE, HR, HRCT1, HRH3, HROB, HS1BP3, HS2ST1, HS3ST6, HSBP1L1, HSCB, HSD17B1, HSD17B10, HSD17B11, HSD17B12, HSD17B4, HSD17B7, HSD17B8, HSD3B1, HSDL2, HSF1, HSF2, HSF4, HSF5,
HSPA12A, HSPA13, HSPA14, HSPA1A, HSPA1B, HSPA1L, HSPA2, HSPA4L, HSPA9, HSPBP1, HSPG2, HSPH1, HTATSF1, HTR1D, HTR2A, HTRA2, HUS1, HUS1B, HUWE1, HYCC1, HYCC2, HYI, HYKK, HYLS1, HYOU1,
IARS1, IARS2, IBTK, ICA1, ICA1L, ICAM2, ICE2, ICMT, ICOSLG, ID2, ID3, ID4, IDH1, IDH2, IDH3A, IDH3G, IDI1, IDNK, IDS, IER2, IER3, IER5, IFI27L1, IFI30, IFI35,
IFIH1, IFIT1, IFIT2, IFITM2, IFNAR2, IFNGR1, IFNGR2, IFRD1, IFT122, IFT172, IFT20, IFT22, IFT27, IFT38, IFT43, IFT52, IFT54, IFT56, IFT57, IFT70A, IFT70B, IFT74, IFT81, IFT88, IFTAP,
IGBP1, IGDCC3, IGDCC4, IGF2, IGF2-AS, IGF2BP2, IGF2R, IGFALS, IGFBP4, IGFBP7, IGHMBP2, IGSF11, IGSF8, IGSF9, IK, IKBIP, IKBKB, IKBKE, IKZF2, IKZF4, IKZF5, IL10RA, IL10RB, IL11RA, IL13,
IL17C, IL17D, IL17RC, IL17RD, IL1R1, IL1R2, IL1RAP, IL20RA, IL21R, IL22RA1, IL23A, IL27RA, IL2RG, IL34, IL3RA, IL6, IL6R, IL6ST, IL7R, IMMP1L, IMMP2L, IMMT, IMP3, IMP4, IMPA1,
IMPACT, IMPDH1, INA, INAVA, INCA1, ING1, ING2, ING3, ING4, ING5, INHA, INHBE, INO80, INO80C, INO80E, INPP1, INPP4A, INPP5A, INPP5E, INPP5F, INPP5K, INPPL1, INSL3, INSL6, INSM1,
INSM2, INSRR, INSYN2B, INTS1, INTS10, INTS11, INTS13, INTS2, INTS4, INTS5, INTS9, INTU, INVS, IPO11, IPO4, IPO5, IPO7, IPO8, IPO9, IQCB1, IQCE, IQCH, IQGAP1, IQGAP2, IQGAP3,
IQSEC1, IRAG1, IRAG2, IRAK1BP1, IRAK3, IRAK4, IRF1, IRF2BP1, IRF2BP2, IRF2BPL, IRF4, IRF5, IRF6, IRGC, IRGM, IRGQ, IRS1, ISG20, ISG20L2, ISLR2, ITCH, ITFG1, ITFG2, ITGA1, ITGA11,
ITGA3, ITGA6, ITGA8, ITGA9, ITGAL, ITGAV, ITGB2, ITGB3, ITGB3BP, ITGB4, ITGB5, ITGB7, ITIH1, ITIH4, ITIH5, ITK, ITM2B, ITM2C, ITPA, ITPKA, ITPKB, ITPKC, ITPR1, ITPR3, ITPRID2,
ITPRIP, ITPRIPL1, ITPRIPL2, IVD, IVNS1ABP, IWS1, IZUMO1, JADE2, JAG1, JAG2, JAGN1, JAK3, JAKMIP1, JAM3, JARID2, JCAD, JKAMP, JMJD1C, JMJD4, JMJD6, JMJD7, JPH1, JPX, JRK, JTB,
JUN, JUP, KANK1, KANK2, KANK3, KANSL1L, KANSL3, KASH5, KAT14, KAT2B, KAT6B, KATNA1, KATNAL2, KATNB1, KATNIP, KAZALD1, KBTBD13, KBTBD2, KBTBD3, KBTBD7, KCMF1, KCNA3, KCNA4, KCNA7, KCNAB2,
KCNAB3, KCNB1, KCNC3, KCND1, KCNG2, KCNG3, KCNH2, KCNH3, KCNH4, KCNH6, KCNJ10, KCNJ11, KCNJ2, KCNJ4, KCNJ5, KCNK12, KCNK13, KCNK4, KCNK6, KCNMB4, KCNN3, KCNQ1, KCNQ4, KCNQ5, KCNRG,
KCNS2, KCNT1, KCNU1, KCP, KCTD12, KCTD17, KCTD18, KCTD19, KCTD21, KCTD6, KCTD7, KDELR2, KDELR3, KDM1A, KDM1B, KDM2B, KDM3A, KDM3B, KDM4A, KDM4D, KDM5A, KDM5B, KDM5C, KDM6A, KDM6B,
KDM7A, KDR, KDSR, KHDC3L, KHDC4, KHDRBS1, KHNYN, KIAA0319, KIAA0319L, KIAA0586, KIAA0825, KIAA0930, KIAA1143, KIAA1328, KIAA1549, KICS2, KIDINS220, KIF13A, KIF13B, KIF14, KIF15, KIF16B, KIF17, KIF19, KIF1B,
KIF1C, KIF20B, KIF21A, KIF22, KIF23, KIF24, KIF26A, KIF26B, KIF2C, KIF3A, KIF3B, KIF3C, KIF5B, KIF5C, KIF6, KIF7, KIF9, KIFAP3, KIFBP, KIFC3, KIN, KIZ, KLC1, KLC2, KLC3,
KLF10, KLF11, KLF15, KLF2, KLF4, KLF5, KLF6, KLF7, KLF8, KLHDC1, KLHDC10, KLHDC4, KLHDC7B, KLHDC8A, KLHL10, KLHL12, KLHL15, KLHL18, KLHL2, KLHL20, KLHL23, KLHL24, KLHL27, KLHL32, KLHL33,
KLHL36, KLHL42, KLHL6, KLHL7, KLHL8, KLK8, KLRG1, KLRG2, KMT2A, KMT2C, KMT5A, KMT5B, KNL1, KNTC1, KPNA2, KPNA3, KPNA4, KPNA6, KRABD3, KRAS, KRCC1, KREMEN1, KREMEN2, KRI1, KRIT1,
KRR1, KRT18, KRT79, KRT8, KRTAP10-7, KRTCAP2, KRTCAP3, KSR1, KTI12, KYAT3, L1CAM, L2HGDH, L3HYPDH, L3MBTL1, L3MBTL3, LACC1, LACTB, LACTB2, LAGE3, LAIR1, LAMA3, LAMA5, LAMB2, LAMC1, LAMP2,
LAMTOR1, LAMTOR2, LAMTOR3, LAMTOR5, LANCL1, LANCL3, LAP3, LAPTM4B, LAPTM5, LARGE1, LARP1B, LARS1, LAS1L, LASP1, LAT2, LATS1, LAYN, LBH, LBP, LBX2, LCA5, LCA5L, LCAT, LCK, LCLAT1,
LCMT1, LCMT2, LCORL, LCT, LDAF1, LDAH, LDB3, LDHD, LDLRAD1, LDLRAD3, LDLRAD4, LEFTY1, LEFTY2, LEKR1, LEMD3, LENEP, LEO1, LEPROTL1, LETM1, LETM2, LETMD1, LGALS12, LGALS3, LGALS3BP, LGALS4,
LGALS8, LGALSL, LGR4, LGR5, LGR6, LHB, LHFPL5, LHX1, LHX2, LHX3, LHX4, LIAS, LIAT1, LIF, LIG1, LIG3, LILRB3, LIMA1, LIMD2, LIMK1, LIMK2, LIMS2, LIN28B, LIN37, LIN52,
LIN54, LIN7B, LIN7C, LINGO3, LINS1, LIPA, LIPG, LIPH, LIPT2, LITAF, LIX1L, LLPH, LMAN1, LMAN2, LMAN2L, LMBR1, LMBR1L, LMBRD1, LMBRD2, LMF2, LMO7, LMTK3, LNPEP, LNPK, LNX1,
LNX2, LOC100129361, LOC100129924, LOC100130301, LOC100130705, LOC100505767, LOC101929469, LOC648044, LOC728392, LOC81691, LONP2, LONRF1, LPAR1, LPAR2, LPAR6, LPCAT1, LPCAT2, LPCAT4, LPGAT1, LPIN1, LPXN, LRATD2, LRBA, LRCH1, LRCH3,
LRCH4, LRFN1, LRFN4, LRGUK, LRIG1, LRIG2, LRMDA, LRP1, LRP11, LRP12, LRP2BP, LRP4, LRP5, LRP6, LRPPRC, LRR1, LRRC1, LRRC10, LRRC10B, LRRC23, LRRC26, LRRC27, LRRC28, LRRC3, LRRC36,
LRRC39, LRRC3C, LRRC4, LRRC41, LRRC45, LRRC46, LRRC49, LRRC4B, LRRC57, LRRC58, LRRC61, LRRC75A, LRRC8D, LRRC8E, LRRCC1, LRRFIP1, LRRIQ3, LRRK1, LRRN4, LRTOMT, LRWD1, LSG1, LSM1, LSM11, LSM14B,
LSM2, LSM3, LSM5, LSP1, LSR, LSS, LST1, LTA4H, LTAP1, LTB, LTB4R, LTB4R2, LTBP1, LTBP3, LTBR, LTF, LTK, LTV1, LUC7L, LURAP1, LXN, LY6E, LY6G5B, LY6G6D, LY75,
LY96, LYAR, LYN, LYNX1, LYPD3, LYPD4, LYPD8, LYPLA1, LYPLAL1, LYRM1, LYRM2, LYSMD1, LYSMD2, LYSMD3, LYSMD4, LYST, LYVE1, LYZL4, LZIC, LZTFL1, LZTS1, LZTS2, LZTS3, M6PR, MAB21L1,
MAB21L2, MACIR, MACROD1, MACROD2, MACROH2A1, MAD1L1, MAD2L1, MAD2L1BP, MADD, MAFA, MAFB, MAGEB3, MAGED1, MAGED2, MAGEE1, MAGI1, MAGI3, MAGIX, MAGOH, MAGOHB, MAIP1, MAK, MAK16, MALT1, MAMDC4,
MAML1, MAML3, MAMSTR, MAN1A2, MAN1B1, MAN1C1, MAN2A1, MAN2A2, MAN2B2, MAN2C1, MANBA, MANEA, MANEAL, MANF, MANSC1, MAOA, MAP10, MAP1A, MAP1B, MAP1LC3A, MAP2K1, MAP2K5, MAP2K6, MAP3K1, MAP3K10,
MAP3K12, MAP3K14, MAP3K2, MAP3K20, MAP3K3, MAP3K4, MAP3K5, MAP3K7, MAP3K9, MAP4, MAP4K3, MAP4K4, MAP6, MAP6D1, MAP7, MAP7D3, MAP9, MAPK1, MAPK11, MAPK13, MAPK15, MAPK4, MAPK8, MAPK8IP2, MAPK8IP3,
MAPKAPK3, MAPKAPK5, MAPKBP1, MAPRE1, MAPRE2, MAPRE3, MAPT, MARCHF2, MARCHF9, MARCKS, MARCKSL1, MARF1, MARK2, MARK3, MARS2, MARVELD1, MARVELD2, MARVELD3, MASP2, MAST1, MAST2, MASTL, MAT2A, MATCAP1, MATCAP2,
MATK, MATN2, MATN3, MAU2, MBD1, MBD4, MBIP, MBLAC1, MBNL1, MBNL3, MBOAT1, MBOAT7, MBTD1, MBTPS2, MC2R, MC5R, MCAM, MCAT, MCCC1, MCCC2, MCEE, MCFD2, MCIDAS, MCM10, MCM3AP,
MCM8, MCM9, MCMBP, MCMDC2, MCOLN2, MCPH1, MCRS1, MCTP1, MCTP2, MCTS1, MCTS2, MCU, MCUB, MCUR1, MDGA1, MDH1, MDH2, MDK, MDM4, MDN1, MDP1, ME1, ME2, MEAF6, MEAK7,
MECP2, MECR, MED1, MED10, MED11, MED12, MED12L, MED13, MED14, MED17, MED19, MED21, MED22, MED23, MED26, MED27, MED28, MED30, MED31, MED4, MED6, MED8, MED9, MEDAG, MEF2B,
MEGF6, MEGF8, MEIOB, MEIOC, MEIS1, MEIS2, MELK, MERTK, MESP1, MESP2, METAP1, METRNL, METTL1, METTL13, METTL15, METTL16, METTL17, METTL18, METTL21A, METTL22, METTL23, METTL25, METTL25B, METTL27, METTL3,
METTL4, METTL5, METTL8, MEX3B, MFAP2, MFAP3L, MFGE8, MFHAS1, MFN1, MFNG, MFSD1, MFSD11, MFSD12, MFSD2A, MFSD6, MFSD8, MGARP, MGAT3, MGAT5, MGAT5B, MGMT, MGST2, MIAT, MIB1, MIB2,
MICAL1, MICAL2, MICAL3, MICALL1, MICALL2, MICB, MICU2, MICU3, MID1IP1, MIDN, MIEF1, MIEN1, MIGA1, MIGA2, MIIP, MILR1, MINDY1, MINDY4, MIOS, MIOX, MIPEP, MIPOL1, MIR106B, MIR1199, MIR129-1,
MIR1306, MIR130B, MIR143, MIR145, MIR146B, MIR148A, MIR152, MIR15A, MIR15B, MIR16-1, MIR16-2, MIR17, MIR17HG, MIR181C, MIR181D, MIR185, MIR188, MIR18A, MIR190B, MIR192, MIR194-2, MIR19A, MIR202, MIR205, MIR20A,
MIR21, MIR219A1, MIR23A, MIR24-2, MIR25, MIR27A, MIR2861, MIR301A, MIR301B, MIR3064, MIR3065, MIR326, MIR338, MIR33A, MIR345, MIR365A, MIR3960, MIR423, MIR424, MIR450B, MIR484, MIR503, MIR532, MIR542, MIR574,
MIR599, MIR675, MIR760, MIR762, MIR875, MIR9-1, MIR9-3, MIR92A1, MIR92B, MIR93, MIRLET7G, MIRLET7I, MIS18BP1, MISO1, MITD1, MITF, MIXL1, MKKS, MKRN2, MKRN3, MKS1, MLEC, MLF1, MLF2, MLKL,
MLLT10, MLLT3, MLX, MLXIP, MLXIPL, MLYCD, MMAA, MMAB, MMACHC, MMD, MMGT1, MMP15, MMP17, MMP21, MMP23B, MMP24, MMP27, MMP28, MMP9, MMS19, MMS22L, MMUT, MNAT1, MND1, MOB2,
MOB3B, MOB4, MOBP, MOCOS, MOCS2, MOGAT2, MON1B, MON2, MORC2, MORC4, MORF4L2, MORN2, MORN3, MOS, MOSMO, MOSPD2, MOV10, MPC1, MPHOSPH10, MPHOSPH6, MPHOSPH8, MPHOSPH9, MPL, MPLKIP, MPND,
MPP3, MPP7, MPPED2, MPRIP, MPST, MPV17, MPZ, MPZL1, MPZL2, MPZL3, MR1, MRAS, MRE11, MREG, MRGBP, MRGPRE, MRI1, MRM2, MRM3, MRNIP, MROH8, MRPL1, MRPL10, MRPL11, MRPL15,
MRPL16, MRPL17, MRPL18, MRPL19, MRPL21, MRPL22, MRPL23, MRPL27, MRPL3, MRPL30, MRPL32, MRPL33, MRPL34, MRPL37, MRPL39, MRPL40, MRPL42, MRPL43, MRPL44, MRPL45, MRPL46, MRPL47, MRPL48, MRPL49, MRPL50,
MRPL51, MRPL52, MRPL54, MRPL55, MRPL9, MRPS10, MRPS11, MRPS12, MRPS14, MRPS17, MRPS18C, MRPS2, MRPS21, MRPS22, MRPS23, MRPS24, MRPS25, MRPS26, MRPS27, MRPS31, MRPS33, MRPS35, MRPS5, MRPS6, MRPS9,
MRS2, MRTFA, MRTFB, MS4A2, MSANTD2, MSH2, MSH6, MSI2, MSL1, MSL2, MSL3, MSL3B, MSMP, MSRB1, MSRB2, MST1, MSTO1, MT3, MT4, MTA3, MTAP, MTARC2, MTCH2, MTCL1, MTCL2,
MTCP1, MTDH, MTERF1, MTERF2, MTERF3, MTERF4, MTFMT, MTG1, MTHFD1L, MTHFD2L, MTHFS, MTHFSD, MTIF2, MTIF3, MTMR1, MTMR10, MTMR11, MTMR2, MTMR3, MTMR9, MTO1, MTOR, MTPAP, MTPN, MTR,
MTRES1, MTREX, MTRF1, MTRF1L, MTRFR, MTRR, MTSS2, MTTP, MTUS2, MTX2, MUC13, MUL1, MUM1, MUSTN1, MUTYH, MVB12A, MVD, MVK, MVP, MX2, MXD3, MXD4, MXRA7, MXRA8, MYADML2,
MYBBP1A, MYBL1, MYBPC3, MYBPHL, MYC, MYCBP, MYCBP2, MYCBPAP, MYCL, MYCN, MYD88, MYDGF, MYH10, MYH11, MYH14, MYL12B, MYL6B, MYO10, MYO19, MYO1A, MYO1C, MYO1G, MYO1H, MYO3A, MYO3B,
MYO5A, MYO5B, MYO6, MYO7A, MYO9A, MYO9B, MYOM1, MYOM3, MYORG, MYOZ1, MYPOP, MYSM1, MYZAP, MZF1, MZT1, MZT2A, N4BP3, NAA15, NAA30, NAA38, NAA40, NAA50, NAA60, NAAA, NAB1,
NAB2, NABP1, NACC1, NADK, NADSYN1, NAE1, NAGK, NAGPA, NAGS, NAIF1, NAIP, NAMPT, NANOS1, NAPB, NAPEPLD, NAPG, NARS2, NASP, NAT10, NAT2, NAT8, NAT9, NATD1, NAV1, NAXE,
NBAS, NBEA, NBEAL1, NBN, NCAM1, NCAPG, NCAPH2, NCBP1, NCCRP1, NCDN, NCEH1, NCK1, NCKAP1, NCKAP5L, NCKIPSD, NCMAP, NCOA1, NCOA3, NCOA5, NCOR1, NCSTN, NDC1, NDC80, NDEL1, NDFIP1,
NDFIP2, NDNF, NDRG1, NDRG2, NDRG4, NDUFA1, NDUFA11, NDUFA12, NDUFA2, NDUFA3, NDUFA5, NDUFA9, NDUFAB1, NDUFAF1, NDUFAF2, NDUFAF4, NDUFAF5, NDUFAF6, NDUFAF7, NDUFAF8, NDUFB10, NDUFB11, NDUFB2, NDUFB3, NDUFB5,
NDUFB6, NDUFB8, NDUFC1, NDUFC2, NDUFS1, NDUFS4, NDUFS5, NDUFS6, NDUFV3, NECAB2, NECAB3, NECTIN1, NECTIN3, NEDD1, NEDD4L, NEFH, NEIL1, NEIL2, NEK1, NEK2, NEK3, NEK4, NEK5, NEK7, NEK9,
NELFA, NEMP1, NEMP2, NES, NET1, NEU1, NEURL1B, NEURL2, NEURL3, NEUROD2, NEUROG2, NEXN, NF1, NF2, NFAT5, NFATC1, NFATC2, NFATC4, NFE2L3, NFIL3, NFIX, NFKB1, NFKBIA, NFKBIE, NFKBIZ,
NFRKB, NFS1, NFXL1, NFYA, NFYB, NFYC, NGDN, NGRN, NHERF1, NHERF2, NHERF4, NHLRC1, NHLRC3, NHSL1, NIBAN1, NICN1, NID1, NID2, NIF3L1, NIFK, NIN, NINJ1, NINJ2, NIPA2, NIPAL1,
NIPSNAP1, NIPSNAP3B, NISCH, NIT1, NIT2, NKAIN1, NKAP, NKAPD1, NKD1, NKG7, NKIRAS1, NKRF, NKX2-3, NKX2-4, NKX6-1, NLGN3, NLK, NLN, NLRC3, NLRP6, NMD3, NME1, NME2, NME4, NME5,
NME6, NME7, NMI, NMNAT1, NMRK1, NMRK2, NMT2, NNAT, NNT, NOA1, NOAZFP, NOC4L, NOD1, NOD2, NOL10, NOL11, NOL3, NOL7, NOL8, NOLC1, NOMO1, NONO, NOP14, NOP2, NOP9,
NOPCHAP1, NOS1AP, NOTCH1, NOTCH3, NOTCH4, NOTUM, NOVA1, NOVA2, NOXA1, NOXO1, NPAS1, NPAT, NPC1, NPDC1, NPEPL1, NPEPPS, NPHP1, NPHP3, NPHP4, NPLOC4, NPM3, NPNT, NPPB, NPPC, NPR1,
NPTX1, NPTXR, NPW, NQO1, NQO2, NR0B2, NR1D2, NR1H3, NR2C1, NR2C2, NR2E1, NR3C2, NR4A1, NR4A2, NR6A1, NRAS, NRBP1, NRBP2, NRCAM, NRDC, NRDE2, NREP, NRGN, NRIP1, NRIP3,
NRL, NRP2, NRROS, NRSN2, NRXN2, NSA2, NSD2, NSDHL, NSF, NSFL1C, NSMCE2, NSMCE4A, NSRP1, NSUN2, NSUN3, NSUN5, NSUN6, NT5C2, NT5C3A, NT5C3B, NT5DC1, NT5E, NT5M, NTHL1, NTMT1,
NTN4, NTPCR, NTRK1, NUAK1, NUAK2, NUB1, NUBP1, NUBPL, NUCB2, NUCKS1, NUCLEOLIN, NUDCD1, NUDT1, NUDT12, NUDT13, NUDT14, NUDT16, NUDT16L1, NUDT17, NUDT18, NUDT19, NUDT2, NUDT21, NUDT6, NUDT7,
NUF2, NUFIP1, NUFIP2, NUMB, NUMBL, NUP107, NUP153, NUP155, NUP160, NUP188, NUP205, NUP214, NUP35, NUP37, NUP42, NUP50, NUP54, NUP58, NUP93, NUP98, NUPR1, NUPR2, NUTF2, NXF1, NXF2,
NXN, NXNL2, NXPE3, NXPE4, NXPH3, NXPH4, NXT2, NYNRIN, OARD1, OAS3, OASL, OAZ2, OBI1, OBSL1, OCLN, OCRL, ODAD4, ODF2L, ODR4, OFD1, OGA, OGDHL, OGFOD1, OGFOD3, OGFR,
OGFRL1, OGG1, OGT, OLFM1, OLFM2, OLFML2A, OLFML2B, OLFML3, OLIG1, OMA1, ONECUT1, ONECUT3, OOSP2, OPA1, OPN3, OPRD1, OPTC, OR51B2, OR52A1, OR6K2, ORAI1, ORAI2, ORAI3, ORC3, ORC4,
ORMDL1, OS9, OSBP, OSBP2, OSBPL11, OSBPL2, OSBPL3, OSBPL6, OSBPL7, OSBPL8, OSBPL9, OSCP1, OSER1, OSGEP, OSGEPL1, OSGIN1, OSGIN2, OSMR, OSR2, OSTC, OSTF1, OSTM1, OTOS, OTUD1, OTUD4,
OTUD6B, OTULINL, OTX1, OVOL1, OVOL2, OXA1L, OXCT1, OXLD1, OXNAD1, P2RX1, P2RX2, P2RX4, P2RX5, P2RX6, P2RY1, P2RY2, P3H1, P3H3, P3H4, P4HA2, P4HTM, PABIR1, PABIR2, PABPN1, PABPN1L,
PACC1, PACRG, PACRGL, PACS2, PACSIN1, PACSIN3, PADI4, PADI6, PAFAH1B1, PAFAH1B2, PAFAH1B3, PAFAH2, PAGR1, PAIP1, PAIP2, PAIP2B, PAK1, PAK1IP1, PALB2, PALD1, PALS1, PALS2, PAM, PAN2, PANK1,
PANK3, PANK4, PANX1, PAOX, PAPLN, PAPOLA, PAPOLG, PAPSS1, PAPSS2, PAQR3, PAQR5, PAQR7, PAQR8, PARD3B, PARD6B, PARD6G, PARK7, PARL, PARM1, PARN, PARP11, PARP12, PARP14, PARP3, PARP6,
PARP9, PARPBP, PARS2, PARVG, PASK, PATJ, PATL1, PAX6, PAX9, PAXBP1, PAXIP1, PAXX, PBDC1, PBX1, PBX3, PBX4, PCBD1, PCBD2, PCBP2, PCBP3, PCBP4, PCCA, PCCB, PCDH1, PCDH12,
PCDH17, PCDH7, PCDH8, PCDHGC3, PCDHGC5, PCED1B, PCF11, PCGF1, PCGF2, PCGF6, PCIF1, PCLAF, PCLO, PCM1, PCMT1, PCMTD1, PCNT, PCNX1, PCNX4, PCP4L1, PCSK7, PCTP, PCYOX1L, PCYT1A, PCYT2,
PDCD10, PDCD11, PDCD2, PDCD2L, PDCD5, PDCD6, PDE11A, PDE12, PDE2A, PDE3B, PDE4A, PDE5A, PDE7A, PDE7B, PDE8A, PDGFD, PDHA1, PDHB, PDHX, PDIA2, PDIA5, PDIA6, PDIK1L, PDK3, PDK4,
PDLIM1, PDLIM2, PDLIM4, PDLIM5, PDP1, PDP2, PDPR, PDRG1, PDS5A, PDSS1, PDXK, PDXP, PDZD11, PDZD4, PDZD7, PDZD9, PEA15, PEAR1, PEBP1, PECR, PEF1, PEG10, PEG3, PELI1, PELI3,
PELO, PELP1, PEPD, PER3, PERP, PES1, PET100, PET117, PEX1, PEX10, PEX11A, PEX11B, PEX11G, PEX13, PEX14, PEX16, PEX19, PEX2, PEX26, PEX3, PEX5, PEX6, PEX7, PFAS, PFDN1,
PFDN2, PFDN5, PFKFB1, PFKFB3, PFKFB4, PFKP, PFN2, PFN4, PGAM2, PGAM5, PGAP1, PGAP2, PGAP4, PGBD1, PGBD5, PGCKA1, PGD, PGF, PGGT1B, PGK1, PGLS, PGM2, PGM2L1, PGM3, PGPEP1,
PGRMC1, PHACTR2, PHACTR4, PHAX, PHB1, PHB2, PHC1, PHC3, PHETA1, PHF12, PHF14, PHF19, PHF2, PHF20, PHF20L1, PHF21A, PHF21B, PHF6, PHF8, PHIP, PHKA1, PHKA2, PHKB, PHKG1, PHKG2,
PHLDA1, PHLDA2, PHLDB1, PHLDB3, PHLPP1, PHOSPHO2, PHTF1, PHYH, PHYHD1, PHYHIP, PHYHIPL, PHYKPL, PI4K2A, PI4K2B, PI4KA, PI4KB, PIANP, PIAS1, PIBF1, PICK1, PIERCE1, PIERCE2, PIGB, PIGC, PIGF,
PIGG, PIGH, PIGK, PIGM, PIGN, PIGP, PIGQ, PIGT, PIGU, PIGV, PIGW, PIGX, PIGY, PIGZ, PIH1D1, PIH1D2, PIK3AP1, PIK3C2A, PIK3C2B, PIK3C3, PIK3CA, PIK3CD, PIK3CG, PIK3IP1, PIK3R3,
PIK3R4, PIK3R5, PIK3R6, PIKFYVE, PIM2, PIMREG, PIN4, PINX1, PIP4K2A, PIP4K2B, PIP4P2, PIP5KL1, PIR, PIRT, PISD, PITHD1, PITPNA, PITPNM1, PITRM1, PJA1, PJA2, PKD1, PKD1L2, PKD1L3, PKD2L2,
PKDREJ, PKIA, PKLR, PKM, PKN3, PKNOX1, PKP1, PKP2, PKP3, PKP4, PLA2G10, PLA2G15, PLA2G1B, PLA2G3, PLA2G4A, PLA2G4B, PLA2G4C, PLA2G6, PLA2R1, PLAA, PLAAT3, PLAAT5, PLAC8, PLAT, PLAU,
PLAUR, PLCB2, PLCG1, PLCG2, PLCL2, PLCXD2, PLD1, PLD2, PLD6, PLEC, PLEKHA1, PLEKHA2, PLEKHA3, PLEKHA5, PLEKHA6, PLEKHA8, PLEKHB1, PLEKHB2, PLEKHF1, PLEKHF2, PLEKHG3, PLEKHG4, PLEKHH1, PLEKHH3, PLEKHM1,
PLEKHM2, PLEKHM3, PLEKHO1, PLET1, PLIN2, PLIN5, PLK2, PLK3, PLK5, PLLP, PLOD1, PLOD2, PLOD3, PLP2, PLPP2, PLPP3, PLPP6, PLRG1, PLS1, PLS3, PLSCR1, PLSCR2, PLSCR3, PLSCR4, PLTP,
PLVAP, PLXDC1, PLXNA2, PLXNA3, PLXNB1, PLXND1, PM20D2, PMAIP1, PML, PMM1, PMM2, PMP22, PMPCA, PMPCB, PMS1, PMVK, PNMA8B, PNN, PNO1, PNP, PNPLA1, PNPLA3, PNPLA6, PNPLA7, PNPLA8,
PNPT1, PNRC1, POC1A, POC1B, POC5, PODXL2, POFUT3, POGK, POGLUT1, POGLUT2, POGLUT3, POGZ, POLA1, POLB, POLD2, POLD3, POLD4, POLDIP2, POLE, POLE2, POLG, POLG2, POLL, POLM, POLN,
POLQ, POLR1A, POLR1B, POLR1C, POLR1D, POLR1E, POLR1G, POLR1H, POLR1HASP, POLR2B, POLR2D, POLR2F, POLR2I, POLR2K, POLR3A, POLR3B, POLR3F, POLR3GL, POLR3K, POLRMT, POM121, POM121L2, POMGNT1, POMGNT2, POMK,
POMT1, POMT2, PON1, PON3, POP1, POP4, POP7, POR, PORCN, POU2F1, POU2F2, POU3F1, POU4F1, POU5F2, PPA1, PPARA, PPARG, PPARGC1B, PPAT, PPCDC, PPCS, PPDPF, PPFIA4, PPFIBP1, PPFIBP2,
PPIA, PPIC, PPIE, PPIG, PPIL1, PPIL2, PPIL4, PPIL6, PPIP5K2, PPM1E, PPM1F, PPM1J, PPM1K, PPM1N, PPME1, PPOX, PPP1CA, PPP1CB, PPP1R11, PPP1R12A, PPP1R12B, PPP1R12C, PPP1R13B, PPP1R13L, PPP1R14A,
PPP1R18, PPP1R2, PPP1R21, PPP1R36, PPP1R3B, PPP1R3D, PPP1R3E, PPP1R3F, PPP1R3G, PPP1R42, PPP1R7, PPP1R9A, PPP2CA, PPP2R1B, PPP2R2D, PPP2R3A, PPP2R3C, PPP2R5A, PPP2R5C, PPP3CA, PPP3CB, PPP3CC, PPP3R1, PPP4R2, PPP4R3A,
PPP4R4, PPRC1, PPT1, PPT2, PQBP1, PRADC1, PRAF2, PRAG1, PRAM1, PRAMEF8, PRDM1, PRDM2, PRDM4, PRDM5, PRDM9, PRDX1, PRDX4, PRDX5, PRDX6, PREB, PRELID2, PRELP, PREP, PREPL, PRICKLE1,
PRICKLE3, PRIM1, PRIM2, PRIMPOL, PRKAA2, PRKAB1, PRKAB2, PRKACB, PRKAG2, PRKAR1A, PRKAR2A, PRKCA, PRKCB, PRKCD, PRKCE, PRKCI, PRKCQ, PRKD1, PRKD2, PRKD3, PRKG1, PRKN, PRKRA, PRKRIP1, PRKX,
PRMT1, PRMT2, PRMT3, PRMT5, PRMT6, PRMT7, PRMT9, PRND, PROB1, PRODH, PROM2, PRORP, PROS1, PROSER2, PROX1, PROX2, PROZ, PRPF19, PRPF38B, PRPF39, PRPF40B, PRPH, PRPS1, PRPS2, PRPSAP1,
PRR13, PRR19, PRR3, PRR5, PRR7, PRRC2A, PRRC2C, PRRG1, PRRG4, PRRT1, PRRX2, PRSS22, PRSS33, PRSS41, PRSS44P, PRSS48, PRSS50, PRSS57, PRSS8, PRUNE1, PRUNE2, PSAT1, PSD, PSD3, PSEN2,
PSMA1, PSMA2, PSMA3, PSMA4, PSMA5, PSMA6, PSMA7, PSMA8, PSMB1, PSMB3, PSMB4, PSMB5, PSMB6, PSMB8, PSMB9, PSMC2, PSMC3IP, PSMC4, PSMC5, PSMD1, PSMD10, PSMD11, PSMD12, PSMD13, PSMD2,
PSMD3, PSMD7, PSMD9, PSMF1, PSMG1, PSMG2, PSMG4, PSPC1, PSRC1, PSTK, PSTPIP1, PSTPIP2, PTAFR, PTAR1, PTBP1, PTBP2, PTBP3, PTCD2, PTCD3, PTCH2, PTDSS1, PTEN, PTER, PTGER2, PTGER3,
PTGES3L, PTGIR, PTGR2, PTGR3, PTGS1, PTH2, PTK2, PTK7, PTMA, PTMS, PTP4A1, PTPDC1, PTPN12, PTPN13, PTPN18, PTPN21, PTPN22, PTPN3, PTPN4, PTPN7, PTPN9, PTPRA, PTPRE, PTPRF, PTPRH,
PTPRK, PTPRN2, PTPRVP, PTRHD1, PTS, PUF60, PUM2, PUM3, PURA, PURB, PURG, PUS10, PUS3, PUS7, PUS7L, PUSL1, PWP1, PWP2, PWWP2A, PWWP2B, PXDC1, PXK, PXMP4, PXT1, PXYLP1,
PYCARD, PYCR1, PYGB, PYGM, PYM1, PYROXD1, PYROXD2, PYURF, QDPR, QKI, QNG1, QRICH2, QRSL1, QSER1, QSOX1, QTGAL, QTRT2, R3HCC1, R3HDM2, RAB11FIP2, RAB11FIP3, RAB11FIP4, RAB11FIP5, RAB12, RAB13
